Organism: Dictyostelium discoideum
Source: Gene Ontology annotations
Aspect: molecular function
Evidence codes: IBA biological aspect of ancestor; IDA direct assay; IEA electronic annotation; IMP mutant phenotype; ISS sequence or structural similarity; TAS traceable author statement

Genes annotated directly (14):
- lis1 (WD40 repeat-containing protein): enables, IDA PMID:32524725
- kif5 (kinesin family member 5): enables, IDA PMID:14623897; IEA
- DDB_G0271676 (Cdc15/Fes/CIP4 domain-containing protein): enables, IDA PMID:19409937; IBA
- kif9 (kinesin family member 9): enables, IDA PMID:23161062; IEA; IBA
- eb1 (microtubule-associated protein EB1): enables, IMP PMID:12134070; IEA
- myoC (class I myosin): enables, IDA PMID:21712373
- DDB_G0275861 (hypothetical protein): enables, TAS PMID:36598819
- kif10 (kinesin family member 10): enables, IDA PMID:32272590; IEA; IBA
- hook (hook family protein): enables, IEA; ISS; IBA
- dhcA (cytoplasmic dynein heavy chain): enables, IDA PMID:17911268
- kif2 (kinesin family member 2): enables, IDA PMID:10854856; IEA; IBA
- DDB_G0274695 (Cdc15/Fes/CIP4 domain-containing protein): enables, IDA PMID:19409937; IBA
- mtaA (XMAP215 family protein): enables, IDA PMID:12134070; IBA
- myoI (class VII unconventional myosin): enables, IDA PMID:21875595

Genes annotated directly: enables, IEA (6):
- kif13 (kinesin family member 13)
- DDB_G0289033 (growth-arrest-specific protein 2 domain-containing protein)
- DDB_G0279745 (hypothetical protein)
- kif6 (SAM domain-containing protein)
- DDB_G0287165 (AAA ATPase domain-containing protein)
- DDB_G0293302 (hypothetical protein)

Genes annotated directly: enables, IEA; IBA (12):
- DDB_G0284219 (hypothetical protein)
- DDB_G0277799 (hypothetical protein)
- kif8 (WD40 repeat-containing protein)
- kif7 (kinesin family member 7)
- kif4 (kinesin family member 4)
- nudE (Lis-interacting protein)
- DDB_G0280249 (hypothetical protein)
- kif11 (kinesin family member 11)
- kif3 (kinesin family member 3)
- kif12 (kinesin family member 12)
- DDB_G0289701 (WD40-like domain-containing protein)
- kif1 (kinesin family member 1)

Genes annotated directly: enables, IBA (10):
DDB_G0276805 dlpB DDB_G0286713 DDB_G0278793 DDB_G0271812 dymB mgp1 dlpA dymA dlpC

Further genes annotated to more specific terms (3):
- spc97 (spindle pole body component 97)
- spc98 (spindle pole body component 98)
- tbcB (tubulin folding cofactor B)

GO term: microtubule binding
Binding to a microtubule, a filament composed of tubulin monomers.
Identifier: GO:0008017
Parent terms: is a tubulin binding
Child terms with annotated genes: microtubule plus-end binding (4); microtubule minus-end binding (2)
